Transcription factor: SKOR2 (SKI family transcriptional corepressor 2)
Species: Homo sapiens
Database: ChEA3 tissue library, fibroblast
Content: genes co-expressed with the factor in samples of this tissue

Co-expressed genes (300):
FOXB2 CD300E POU3F3 SP8 IGLC1 RP1-37N7.5 IGLV4-69 OR2A4 OR11H6 IMPDH1P4 RP11-498M14.1 IGKV1D-43 OR2L6P RP4-560B9.5 MTCO1P35 OR52E1 RP11-1H8.6 ARL2BPP3 INS CTLA4 XPO6P1 GCG GKN2 AC009263.2 CROCC2
ATP5F1AP7 SLC34A3 AC002310.10 ELOBP1 RP5-837J1.1 REXO1L6P DASS-23B5.1 MYO16 RP11-632C17__A.1 RPS10P3 FOLH1B AC115617.2 CAPN8 SERTM1 NCOR1P1 RP11-298C3.2 RP11-120J4.1 ADAMTS20 RPL7P17 CH17-39B16.5 FOLH1 ACTG1P19 MUC5AC AC127070.1 IGHV3-33
RPL23AP46 RP11-777B9.5 NSFP1 DLX5 CXXC4 DEF6 AC108039.1 NKD2 IGHM FZD10 GABRA3 RP1-142F18.2 RP11-17M15.2 HS3ST4 RP11-159K7.1 ENPP7 THAP12P6 GAPDHP52 DUSP8P2 AC008694.3 RP11-290L1.6 RP11-1223D19.5 IL13 PROP1 OR4G11P
REXO1L8P OR52E3P LLNLF-136C3.1 RP5-837O21.2 ACTR3BP6 MTND4P20 TGM6 GSTA10P PLEKHG7 SLC25A6P1 AC060834.2 GPR45 AC019178.3 LRRC77P KLK12 VN1R87P PRAMEF33 AC129492.1 RP11-191L9.5 LHFPL3 TNRC18P3 AL021546.6 SPATA31D1 FGFBP2 SCN4A
RP11-333A23.2 R3HDM2P2 NLRP4 DUX4L9 POU4F2 GSG1L RFX6 RS1 TMEM252 TRAF6P1 RP11-417L14.1 CTD-2651B20.4 SLC22A7 RP11-438J1.1 CCDC179 CLEC6A RPL34P27 GIMAP4 RPL29P11 AC090804.1 DPPA5 LRRC63 MED15P6 U40455.1 FIGNL2
MEIOSIN HAO2 OR7E37P FAM197Y8 MTRNR2L5 ACTBP9 ZIC5 EEF1B2P6 SRRM4 SLC16A11 RP11-113A11.1 NF1P7 CYP11A1 TIMCCP1 MUC15 SLC6A10P ZFHX3 GABRA1 KIF1C C1orf87 DUSP8P1 RPSAP46 HCK SACK1B BMP8B
PNCK SH3PXD2A CLEC12B LDLRAD4 UCP3 TRAK2 NR1H4 SIAH1 TUBAL3 WDR87 REPS2 NRG2 TMCO5B SCO2 VSIG8 RP11-885B4.2 KDM6B CYP1D1P RNY4P13 AFF2 C10orf53 RP4-791C19.1 RP11-15K19.2 RPSAP12 FCGBP
SLITRK3 DUX4 AC010677.5 LST1 STUM ADAM5 CTD-3138B18.4 AKAP17A SH2D7 KRTAP4-16 SNX18P12 RPL23AP35 PCDH8P1 FOXI2 RBBP8P1 TRIM6 C22orf46P RP11-350E12.5 AC026369.1 UPP2 EFCAB3 EGR3 HOXC12 SRGAP2D PRODH2
RPL5P9 CRCP TSPAN7 PAH RP11-74C1.2 SUCLG2P4 RPL4P5 RP11-12M9.4 PPP1R14BP3 ONECUT2 RP11-1109M24.14 PHACTR3 RP11-345J4.3 ANKRD34A NOXRED1 MAFA ATP13A4 RP4-791K14.2 SACK1H ARHGAP30 MMP13 EXOC3L4 CSTF2T RP11-529H20.3 RP11-618P17.4
RPL7P32 AC096664.1 AC006445.1 GARIN1B BCAT2 TGFB3 MC2R PLCL1 GABRB2 CHRD DPEP3 UCN3 PKNOX2 FGF11 LRRC37A4P PTMAP8 CAMSAP1 C1QC IGLC3 XYLB SPDYE7P AC005251.3 GAD2 PROX1 C2
CHRNA7 SLC44A3-AS1 EEF1B2P2 SETP22 AC009413.2 NTNG2 IFNL3P1 BCL7A PURG STAR AC112198.1 PHACTR4 BSN EPHA6 KLRK1 FASLG RLIMP2 GPSM3 TREML2 DLX3 RP11-54D18.2 RP1-130L23.1 ARSI FGD1 SLITRK2
SLFN11 RP11-252A24.2 FRMPD4 OR7E148P PHC2 GDF7 RP13-608F4.5 CD40LG C11orf96 CCDC89 RASD1 ADAMTS18 ANKRD20A9P RP1-296G17.3 NAA11 NOVA2 SEZ6L PROCA1 GUCY1A1 DGAT2 COL10A1 RP11-329N22.2 CDK11A TEX101 ARHGAP11B
